Pulmonary Arterial Hypertension, Hereditary Hemorrhagic Telangiectasia-Related
Homo sapiens, Rat Genome Database disease ontology annotations

Identifier: DOID:9001227
Parent terms: is a telangiectasis; is a Pulmonary Arterial Hypertension
Evidence codes: EXP inferred from experiment; IAGP association of genotype and phenotype; IDA direct assay; IEP expression pattern; IMP mutant phenotype; ISO sequence orthology

Genes annotated directly (95):
- ABCC8 (ATP binding cassette subfamily C member 8): IAGP from ClinVar PMID:10204114; IAGP from ClinVar PMID:18662362; IAGP from ClinVar PMID:19475716; 3 more
- ACVRL1 (activin A receptor like type 1): IAGP from ClinVar PMID:10767348; IAGP from ClinVar PMID:11484689; IAGP from ClinVar PMID:12700602; 6 more
- AHR (aryl hydrocarbon receptor): EXP from CTD PMID:33836606 | severity, IEP PMID:33836606
- AHSP (alpha hemoglobin stabilizing protein): IEP PMID:35710932
- APLN (apelin): treatment, ISO PMID:23867624
- AXIN2 (axin 2): exacerbates, ISO PMID:28694128
- BMP7 (bone morphogenetic protein 7): ISO PMID:31542483
- BMPR1A (bone morphogenetic protein receptor type 1A): IAGP from ClinVar PMID:25186627; IAGP from ClinVar PMID:25741868; IAGP from ClinVar PMID:28492532
- BMPR1B (bone morphogenetic protein receptor type 1B): IAGP from ClinVar PMID:25741868
- BMPR2 (bone morphogenetic protein receptor type 2): EXP from CTD PMID:28415675; IAGP from ClinVar; IAGP from ClinVar PMID:10903931; 16 more | treatment, ISO PMID:23867624
- C1QTNF7 (C1q and TNF related 7): IEP PMID:40504501
- CAV1 (caveolin 1): IAGP from ClinVar PMID:25741868
- CDH2 (cadherin 2): IEP PMID:25593290
- CDK1 (cyclin dependent kinase 1): EXP from CTD PMID:41576688
- COMMD8 (COMM domain containing 8): IAGP from ClinVar PMID:25741868
- CP (ceruloplasmin): IEP PMID:32630589
- CREB1 (cAMP responsive element binding protein 1): treatment, ISO PMID:33760143
- CTNND1 (catenin delta 1): IEP PMID:25593290
- CTSS (cathepsin S): treatment, ISO PMID:31017016
- DDAH1 (dimethylarginine dimethylaminohydrolase 1): exacerbates, ISO PMID:31402164
- DHPS (deoxyhypusine synthase): IEP PMID:38261723
- DOHH (deoxyhypusine hydroxylase): IEP PMID:38261723
- EIF2AK4 (eukaryotic translation initiation factor 2 alpha kinase 4): IAGP from ClinVar PMID:12215525; IAGP from ClinVar PMID:25741868; IAGP from ClinVar PMID:32581362
- EIF5A (eukaryotic translation initiation factor 5A): IEP PMID:38261723
- ENG (endoglin): IAGP from ClinVar PMID:17576681
- FBLN2 (fibulin 2): IAGP from ClinVar PMID:25741868
- FGF10 (fibroblast growth factor 10): IAGP from ClinVar PMID:25741868
- FHIT (fragile histidine triad diadenosine triphosphatase): ISO PMID:30107138
- FOXF1 (forkhead box F1): IAGP from ClinVar PMID:25741868
- FTO (FTO alpha-ketoglutarate dependent dioxygenase): ISO PMID:34310344
- GC (GC vitamin D binding protein): IEP PMID:32041235
- GDF2 (growth differentiation factor 2): IAGP from ClinVar PMID:25741868
- GPX3 (glutathione peroxidase 3): IEP PMID:32630589
- H19 (H19 imprinted maternally expressed transcript): ameliorates, ISO PMID:30547791 | treatment, ISO PMID:30240970
- HBB (hemoglobin subunit beta): disease progression, IDA PMID:22975101
- HESX1 (HESX homeobox 1): IAGP from ClinVar PMID:19093031
- HTR1B (5-hydroxytryptamine receptor 1B): IEP PMID:28473438
- IFNG (interferon gamma): treatment, ISO PMID:23867624
- IGF1 (insulin like growth factor 1): EXP from CTD PMID:41576688
- IGF1R (insulin like growth factor 1 receptor): treatment, ISO PMID:30240970
- IL2 (interleukin 2): treatment, ISO PMID:23867624
- IL33 (interleukin 33): ISO PMID:29921553
- IL33R (interleukin 33 receptor): ISO PMID:29921553 | exacerbates, IEP PMID:25068163
- IMPA1 (inositol monophosphatase 1): ISO PMID:30604625
- ITGA5 (integrin subunit alpha 5): IEP PMID:25593290
- KCNA5 (potassium voltage-gated channel subfamily A member 5): IAGP from ClinVar PMID:25741868
- KCNH2 (potassium voltage-gated channel subfamily H member 2): IAGP from ClinVar PMID:25741868
- KCNK3 (potassium two pore domain channel subfamily K member 3): IAGP from ClinVar PMID:32581362
- KCNN4 (potassium calcium-activated channel subfamily N member 4): ameliorates, ISO PMID:28679649
- KMT2A (lysine methyltransferase 2A): IAGP from ClinVar PMID:22795537
- LINC01082 (long independently transcribed non-coding RNA 1082): IAGP from ClinVar
- MAP3K7 (mitogen-activated protein kinase kinase kinase 7): treatment, ISO PMID:35582418
- MIR140 (microRNA 140): severity, IEP PMID:27214554
- MIR143 (microRNA 143): IEP PMID:26311719 | ameliorates, ISO PMID:26311719
- MIR17 (microRNA 17): severity, IEP PMID:32600075
- MIR200A (microRNA 200a): treatment, ISO PMID:30240970
- MIR221 (microRNA 221): IEP PMID:28694128; ISO PMID:28694128 | ameliorates, ISO PMID:28694128
- MIR675 (microRNA 675): treatment, ISO PMID:30240970
- NNMT (nicotinamide N-methyltransferase): ISO PMID:27581040
- NOS3 (nitric oxide synthase 3): treatment, ISO PMID:23867624
- NOTCH1 (notch receptor 1): IAGP from ClinVar PMID:18593716; IAGP from ClinVar PMID:25741868; IEP PMID:34739767
- NOTCH2 (notch receptor 2): IAGP from ClinVar PMID:25741868
- NOTCH3 (notch receptor 3): IAGP from ClinVar PMID:22159056; IAGP from ClinVar PMID:25741868
- PARK7 (Parkinsonism associated deglycase): exacerbates, ISO PMID:29069575
- PDCD4 (programmed cell death 4): treatment, ISO PMID:30240970
- PEX1 (peroxisomal biogenesis factor 1): IAGP from ClinVar PMID:10447258
- PHF6 (PHD finger protein 6): IAGP from ClinVar PMID:25741868
- PHIP (PHIP subunit of CUL4-Ring ligase complex): IAGP from ClinVar PMID:25741868
- PIK3CA (phosphatidylinositol-4,5-bisphosphate 3-kinase catalytic subunit alpha): IAGP from ClinVar PMID:22209294
- PTGDR2 (prostaglandin D2 receptor 2): IEP PMID:29970474; ISO PMID:29970474
- PTGER2 (prostaglandin E receptor 2): IEP PMID:30103548
- PTGIR (prostaglandin I2 receptor): treatment, IDA PMID:22362844; ISO PMID:18552131
- PTGIS (prostaglandin I2 synthase): susceptibility, IAGP PMID:24605778 | treatment, IMP PMID:11034952; IMP PMID:17635855; IMP PMID:23841984; 1 more
- PTPRD (protein tyrosine phosphatase receptor type D): IEP PMID:35848503
- RARB (retinoic acid receptor beta): IAGP from ClinVar PMID:25741868
- SBDS (SBDS ribosome maturation factor): IAGP from ClinVar PMID:25741868
- SELENOP (selenoprotein P): IEP PMID:32630589
- SMAD9 (SMAD family member 9): IAGP from ClinVar PMID:25741868
- SMS (spermine synthase): IEP PMID:38261723
- SOD2 (superoxide dismutase 2): IEP PMID:20529999; ISO PMID:20529999
- SOD3 (superoxide dismutase 3): exacerbates, ISO PMID:21730301
- SOX17 (SRY-box transcription factor 17): IAGP from ClinVar; IAGP from ClinVar PMID:25741868; IAGP PMID:30029678; 2 more | onset, IAGP PMID:29650961 | susceptibility, IAGP PMID:30527955
- TBX4 (T-box transcription factor 4): IAGP from ClinVar PMID:15106123; IAGP from ClinVar PMID:23592887; IAGP from ClinVar PMID:25741868; 2 more
- TGFBR1 (transforming growth factor beta receptor 1): IEP PMID:25593290
- TMEM63B (transmembrane protein 63B): IAGP from ClinVar PMID:25741868
- TMEM70 (transmembrane protein 70): IAGP from ClinVar PMID:17576681
- TNFRSF12A (TNF receptor superfamily member 12A): ISO PMID:23325387
- TOPBP1 (DNA topoisomerase II binding protein 1): IAGP from ClinVar PMID:25741868
- TPX2 (TPX2 microtubule nucleation factor): EXP from CTD PMID:41576688
- TRPC4 (transient receptor potential cation channel subfamily C member 4): ameliorates, ISO PMID:24113457
- TWIST1 (twist family bHLH transcription factor 1): IEP PMID:25593290
- TYR (tyrosinase): IAGP from ClinVar PMID:19865097
- VARS2 (valyl-tRNA synthetase 2, mitochondrial): IAGP from ClinVar PMID:25741868
- VCAM1 (vascular cell adhesion molecule 1): EXP from CTD PMID:41576688
- VIM (vimentin): IEP PMID:25593290
